Gene list: PMC9538974-JCB 202111137 TableS3.xlsx-AD16 EX527 Up Genes GO BP-Unnamed 138
Species: Homo sapiens
Database: Enrichr library Rummagene signatures
Study: PMC9538974
Set type: gene sets mined from supplementary tables of open-access papers
Resource: https://rummagene.com/

Labelled up (16):
CAMKK2, CBFA2T2, CERS2, COPA, CUL9, FNIP1, GNA12, KIF26B, MTSS2, PREPL, RAB29, RCAN2, SLC6A15, SMARCA4, SZT2, TBC1D5
